Organism: Homo sapiens
Source: Harmonizome dataset WikiPathways Pathways 2024
Set type: pathway
Association: protein-pathway associations from curated pathways
Measurement: association by literature curation

Genes (13):
BRCA2, MRE11, RAD50, RAD51, RAD54B, POLD2, ATM, RPA1, RAD52, NBN, POLD1, POLD3, POLD4

Gene set: Homologous recombination
Link: https://www.wikipathways.org/pathways/WP186.html
